Organism: Homo sapiens
Source: miEAA, miRWalk GO mature

microRNAs (2):
- hsa-miR-335-5p
- hsa-miR-26b-5p

microRNA set: GO0006817 phosphate ion transport
